GO term: selenocystathionine gamma-lyase activity
Species: Macaca mulatta
Database: Gene Ontology annotations
Description: Catalysis of the reaction:L-selenocystathionine + H2O = L-selenocysteine + 2-oxobutanoate + NH4+.
Identifier: GO:0098606
Parent terms: is a carbon-sulfur lyase activity
Aspect: molecular function
Evidence codes: IEA electronic annotation

Genes annotated directly (1):
- CTH (cystathionine gamma-lyase): enables, IEA
